Organism: Sus scrofa
Source: Gene Ontology annotations
Aspect: biological process
Evidence codes: IEA electronic annotation

Genes annotated directly (1):
- GTF2B: involved in, IEA

Further genes annotated to more specific terms (3):
MON1B, CCNT2, DHX9

GO term: viral transcription
The process by which a viral genome, or part of a viral genome, is transcribed within the host cell.
Identifier: GO:0019083
Parent terms: is a viral process; part of viral gene expression
Child terms with annotated genes: early viral transcription (2); late viral transcription (2); DNA-templated viral transcription (1)
